Corcorax melanorhamphos: curated Gene Ontology annotations
Source: UniProt-GOA
Evidence codes: ISS sequence or structural similarity

mitochondrial inner membrane (cellular component, GO:0005743)
- MT-CYB (Cytochrome b): located in, ISS
